Organism: Xenopus tropicalis
Source: Gene Ontology annotations
Aspect: biological process
Evidence codes: IBA biological aspect of ancestor; IEA electronic annotation

Genes annotated directly (1):
- ptgir (prostaglandin I2 receptor): acts upstream of or within, IEA | involved in, IBA

GO term: negative regulation of smooth muscle cell proliferation
Any process that stops, prevents or reduces the rate or extent of smooth muscle cell proliferation.
Identifier: GO:0048662
Synonyms: down regulation of smooth muscle cell proliferation; down-regulation of smooth muscle cell proliferation; downregulation of smooth muscle cell proliferation; negative regulation of SMC proliferation
Parent terms: is a negative regulation of cell population proliferation; is a regulation of smooth muscle cell proliferation
Regulates: negatively regulates smooth muscle cell proliferation
